negative regulation of small GTPase mediated signal transduction
Mus musculus, miEAA, miRPathDB GO Biological process mature

microRNAs (2):
- mmu-miR-186-5p
- mmu-miR-142a-5p
